Organism: Homo sapiens
Source: Harmonizome dataset HMDB Metabolites of Enzymes
Set type: metabolite
Association: protein-metabolite associations by manual literature curation
Measurement: association by literature curation

Genes (34):
- APOE (apolipoprotein E)
- PNLIPRP2 (pancreatic lipase related protein 2 (gene/pseudogene))
- MTTP (microsomal triglyceride transfer protein)
- APOA4 (apolipoprotein A4)
- APOB (apolipoprotein B)
- LIPF (lipase F, gastric type)
- CPT1B (carnitine palmitoyltransferase 1B)
- APOA5 (apolipoprotein A5)
- SLC27A1 (solute carrier family 27 member 1)
- LIPE (lipase E, hormone sensitive type)
- MOGAT3 (monoacylglycerol O-acyltransferase 3)
- CPT1A (carnitine palmitoyltransferase 1A)
- MOGAT1 (monoacylglycerol O-acyltransferase 1)
- CPT2 (carnitine palmitoyltransferase 2)
- DGAT2 (diacylglycerol O-acyltransferase 2)
- MGLL (monoglyceride lipase)
- LIPG (lipase G, endothelial type)
- LIPA (lipase A, lysosomal acid type)
- LPL (lipoprotein lipase)
- APOA1 (apolipoprotein A1)
- LIPC (lipase C, hepatic type)
- CETP (cholesteryl ester transfer protein)
- PNLIPRP1 (pancreatic lipase related protein 1)
- APOC3 (apolipoprotein C3)
- PNPLA4 (patatin like domain 4, phospholipase and triacylglycerol lipase)
- P4HB (prolyl 4-hydroxylase subunit beta)
- CD36 (CD36 molecule (CD36 blood group))
- MOGAT2 (monoacylglycerol O-acyltransferase 2)
- PNPLA3 (patatin like domain 3, 1-acylglycerol-3-phosphate O-acyltransferase)
- CEL (carboxyl ester lipase)
- CES1 (carboxylesterase 1)
- PLB1 (phospholipase B1)
- DGAT1 (diacylglycerol O-acyltransferase 1)
- PNLIP (pancreatic lipase)

Gene list: TG(18:3(6Z,9Z,12Z)/14:0/18:4(6Z,9Z,12Z,15Z))
Link: http://www.hmdb.ca/metabolites/HMDB52853
